Bacteriophage P2: curated Gene Ontology annotations
Source: UniProt-GOA
Evidence codes: EXP inferred from experiment; IDA direct assay; ISS sequence or structural similarity

double-stranded DNA 5'-3' DNA exonuclease activity (molecular function, GO:0051908)
- old (Old nuclease): enables, EXP PMID:7836278

pore-forming activity (molecular function, GO:0140911)
- Y (Holin): enables, IDA PMID:23335412

host cell cytoplasm (cellular component, GO:0030430)
- FI (Tail sheath protein): located in, ISS

host cell plasma membrane (cellular component, GO:0020002)
- Y: located in, ISS

virus tail, baseplate (cellular component, GO:0098025)
- X (Baseplate protein X): part of, IDA PMID:24097944
- W (Baseplate protein W): part of, IDA PMID:24097944
- J (Baseplate protein J): part of, IDA PMID:7483254
